response to interferon-beta
Macaca mulatta, Gene Ontology annotations

Any process that results in a change in state or activity of a cell or an organism (in terms of movement, secretion, enzyme production, gene expression, etc.) as a result of an interferon-beta stimulus. Interferon-beta is a type I interferon.

Identifier: GO:0035456
Synonyms: response to fiblaferon; response to fibroblast interferon; response to interferon beta
Parent terms: is a response to cytokine
Child terms with annotated genes: cellular response to interferon-beta (17)
Aspect: biological process
Evidence codes: IBA biological aspect of ancestor; IEA electronic annotation

Genes annotated directly: involved in, IEA (5):
STAT1, IKBKE, IFNAR2, XAF1, SHFL

Genes annotated directly: involved in, IBA (5):
- A0A1D5RHF9
- F6ZD87
- F6ZD94
- LOC697687
- LOC720763 (interferon-induced transmembrane protein 3-like)

Further genes annotated to more specific terms (15):
UBE2G2 PYHIN1 MNDA CDC34 OAS1 AIM2 TRIM6 CAMK2A IFNAR1 IFNB1 UBE2K PNPT1 IRF1 HTRA2 IFI16
